Organism: Homo sapiens
Source: Enrichr library Virus-Host PPI P-HIPSTer 2020
Set type: human proteins that interact, or are predicted to interact, with a virus or viral protein
Resource: http://phipster.org/

Genes (34):
APP CD8A EP300 CDK2 BRCA1 FN1 YWHAQ SFN YWHAB YWHAZ SQSTM1 CSNK2A1 TRIB3 SRC NPM1 UBC YWHAG YWHAH VCAM1 CD55 YWHAE GSK3B STAT3 ATM ICAM1
BAG3 ESR1 STAT1 SUMO2 PFAS GRB2 ELAVL1 FLNA SIRT1

Gene list: Human TMEV-like cardiovirus protein 2B*
